Organism: Homo sapiens
Source: Harmonizome dataset dbGAP Gene-Trait Associations
Set type: trait
Association: gene-trait associations curated from genetic association studies
Measurement: genetic association by data aggregation from genome-wide association and other genetic association studies

Genes (104):
- PLXDC2 (plexin domain containing 2)
- NPAS3 (neuronal PAS domain protein 3)
- OFCC1 (orofacial cleft 1 candidate 1 (pseudogene))
- CNTNAP5 (contactin associated protein family member 5)
- SLC7A8 (solute carrier family 7 member 8)
- WWOX (WW domain containing oxidoreductase)
- PRDM16 (PR/SET domain 16)
- HIP1 (huntingtin interacting protein 1)
- MTHFD1L (methylenetetrahydrofolate dehydrogenase (NADP+ dependent) 1 like)
- FNDC3B (fibronectin type III domain containing 3B)
- OSBPL7 (oxysterol binding protein like 7)
- CSMD1 (CUB and Sushi multiple domains 1)
- ATP10A (ATPase phospholipid transporting 10A (putative))
- GALNT16 (polypeptide N-acetylgalactosaminyltransferase 16)
- EDAR (ectodysplasin A receptor)
- CDHR3 (cadherin related family member 3)
- GRIN2A (glutamate ionotropic receptor NMDA type subunit 2A)
- CEACAM20 (CEA cell adhesion molecule 20)
- PTPN13 (protein tyrosine phosphatase non-receptor type 13)
- CEBPE (CCAAT enhancer binding protein epsilon)
- PHGDH (phosphoglycerate dehydrogenase)
- EIF4E3 (eukaryotic translation initiation factor 4E family member 3)
- ULK4 (unc-51 like kinase 4)
- NKAIN2 (sodium/potassium transporting ATPase interacting 2)
- PTPRD (protein tyrosine phosphatase receptor type D)
- SGCZ (sarcoglycan zeta)
- ADAM19 (ADAM metallopeptidase domain 19)
- PTP4A2 (protein tyrosine phosphatase 4A2)
- CX3CR1 (C-X3-C motif chemokine receptor 1)
- CAMK1G (calcium/calmodulin dependent protein kinase IG)
- FARSB (phenylalanyl-tRNA synthetase subunit beta)
- PRKCA (protein kinase C alpha)
- CLIP1 (CAP-Gly domain containing linker protein 1)
- NTM (neurotrimin)
- CACNA1C (calcium voltage-gated channel subunit alpha1 C)
- PON3 (paraoxonase 3)
- ADAM9 (ADAM metallopeptidase domain 9)
- CACNA2D3 (calcium voltage-gated channel auxiliary subunit alpha2delta 3)
- TRA (T cell receptor alpha locus)
- CNTN5 (contactin 5)
- ABCA4 (ATP binding cassette subfamily A member 4)
- BANF2 (BANF family member 2)
- CDH13 (cadherin 13)
- MDFIC (MyoD family inhibitor domain containing)
- CNTN3 (contactin 3)
- CMIP (c-Maf inducing protein)
- SEMA5A (semaphorin 5A)
- SDK1 (sidekick cell adhesion molecule 1)
- DEFB110 (defensin beta 110)
- TNS4 (tensin 4)
- CPT1A (carnitine palmitoyltransferase 1A)
- PRLR (prolactin receptor)
- STRN4 (striatin 4)
- ST8SIA5 (ST8 alpha-N-acetyl-neuraminide alpha-2,8-sialyltransferase 5)
- KLF12 (KLF transcription factor 12)
- MSI2 (musashi RNA binding protein 2)
- LDLRAD4 (low density lipoprotein receptor class A domain containing 4)
- PLD1 (phospholipase D1)
- TUBGCP3 (tubulin gamma complex component 3)
- HLA-DPB2 (major histocompatibility complex, class II, DP beta 2 (pseudogene))
- CEP164 (centrosomal protein 164)
- PRKAG2 (protein kinase AMP-activated non-catalytic subunit gamma 2)
- CDH12 (cadherin 12)
- BEST3 (bestrophin 3)
- TACC2 (transforming acidic coiled-coil containing protein 2)
- MRPL35 (mitochondrial ribosomal protein L35)
- SCAI (suppressor of cancer cell invasion)
- SUSD5 (sushi domain containing 5)
- XYLT2 (xylosyltransferase 2)
- ZNF385D (zinc finger protein 385D)
- BCL2 (BCL2 apoptosis regulator)
- GKN1 (gastrokine 1)
- ALPL (alkaline phosphatase, biomineralization associated)
- SLC22A24 (solute carrier family 22 member 24)
- EVL (Enah/Vasp-like)
- DYNC1I1 (dynein cytoplasmic 1 intermediate chain 1)
- GNAO1 (G protein subunit alpha o1)
- COL5A1 (collagen type V alpha 1 chain)
- PAFAH1B1 (platelet activating factor acetylhydrolase 1b regulatory subunit 1)
- SLC26A9 (solute carrier family 26 member 9)
- PLCB4 (phospholipase C beta 4)
- DEGS2 (delta 4-desaturase, sphingolipid 2)
- ABI3BP (ABI family member 3 binding protein)
- ANXA5 (annexin A5)
- SYNJ2 (synaptojanin 2)
- MARCHF1 (membrane associated ring-CH-type finger 1)
- TBC1D7 (TBC1 domain family member 7)
- PDE1C (phosphodiesterase 1C)
- FFAR4 (free fatty acid receptor 4)
- CXCL12 (C-X-C motif chemokine ligand 12)
- TMEM132D (transmembrane protein 132D)
- NXPH1 (neurexophilin 1)
- TRIM55 (tripartite motif containing 55)
- NEDD9 (neural precursor cell expressed, developmentally down-regulated 9)
- TSTD3P (thiosulfate sulfurtransferase like domain containing 3, pseudogene)
- RAD23B (RAD23 nucleotide excision repair protein B)
- TG (thyroglobulin)
- APBB2 (amyloid beta precursor protein binding family B member 2)
- OPCML (opioid binding protein/cell adhesion molecule like)
- CRTAP (cartilage associated protein)
- SPTLC2 (serine palmitoyltransferase long chain base subunit 2)
- EYS (EGF-like photoreceptor maintenance factor)
- NME1 (NME/NM23 nucleoside diphosphate kinase 1)
- NME1-NME2 (NME1-NME2 readthrough)

Gene list: Tunica Media
disease cluster belonging to disease group cardiovascular (Genetic Association Database)
